Organism: Homo sapiens
Source: Enrichr library Rummagene signatures
Set type: gene sets mined from supplementary tables of open-access papers
Resource: https://rummagene.com/

Labelled down (47):
- IFITM1 (interferon induced transmembrane protein 1)
- COL12A1 (collagen type XII alpha 1 chain)
- CENPF (centromere protein F)
- KIF23 (kinesin family member 23)
- FBN2 (fibrillin 2)
- GJB6 (gap junction protein beta 6)
- GINS2 (GINS complex subunit 2)
- TENM2 (teneurin transmembrane protein 2)
- DUT (deoxyuridine triphosphatase)
- VIM (vimentin)
- LTBP1 (latent transforming growth factor beta binding protein 1)
- DLL1 (delta like canonical Notch ligand 1)
- PALMD (palmdelphin)
- MKI67 (marker of proliferation Ki-67)
- CCBE1 (collagen and calcium binding EGF domains 1)
- PRKACA (protein kinase cAMP-activated catalytic subunit alpha)
- CCNB1 (cyclin B1)
- COL1A1 (collagen type I alpha 1 chain)
- CENPM (centromere protein M)
- VSNL1 (visinin like 1)
- MCM6 (minichromosome maintenance complex component 6)
- BIRC5 (baculoviral IAP repeat containing 5)
- GAS2L3 (growth arrest specific 2 like 3)
- COL5A2 (collagen type V alpha 2 chain)
- ASPM (assembly factor for spindle microtubules)
- CALML3 (calmodulin like 3)
- KRT16 (keratin 16)
- FLRT2 (fibronectin leucine rich transmembrane protein 2)
- CDCA7 (cell division cycle associated 7)
- TNC (tenascin C)
- ID3 (inhibitor of DNA binding 3)
- FAR2 (fatty acyl-CoA reductase 2)
- GLT8D2 (glycosyltransferase 8 domain containing 2)
- MFAP5 (microfibril associated protein 5)
- CYYR1 (cysteine and tyrosine rich 1)
- CKB (creatine kinase B)
- EPSTI1 (epithelial stromal interaction 1)
- HTRA1 (HtrA serine peptidase 1)
- CDKN3 (cyclin dependent kinase inhibitor 3)
- ARHGAP11A (Rho GTPase activating protein 11A)
- TUBA1A (tubulin alpha 1a)
- IFITM3 (interferon induced transmembrane protein 3)
- SPARC (secreted protein acidic and cysteine rich)
- EFEMP1 (EGF-like fibulin extracellular matrix protein 1)
- THBS2 (thrombospondin 2)
- PRSS23 (serine protease 23)
- PLCB4 (phospholipase C beta 4)

Set: PMC2527015-1471-2407-8-229-S1.xls-24h down-Gene Symbol
Study: PMC2527015
